viral encephalitis
Xenopus laevis, Alliance of Genome Resources disease annotations

An encephalitis that involves inflammation of the brain caused by viral infection.

Identifier: DOID:646
Synonyms: epidemic encephalitides; epidemic encephalitis; viral infectious encephalomyelitis
Parent terms: is a Central Nervous System Viral Diseases; is a Infectious Encephalitis
Child terms with annotated genes: progressive multifocal leukoencephalopathy (2); subacute sclerosing panencephalitis (3); Herpes Simplex Encephalitis (2); Arbovirus Encephalitis (5)
Evidence codes: IEA electronic annotation

Associated genes (8):
- mmp9.2.L (matrix metallopeptidase 9 gene 2 L homeolog): marker via orthology, IEA based on MMP9 (Hsa)
- e2f1.L (E2F transcription factor 1 L homeolog): marker via orthology, IEA based on E2F1 (Hsa)
- becn1.L (beclin 1, autophagy related L homeolog): marker via orthology, IEA based on BECN1 (Hsa)
- cxcl8a.S (C-X-C motif chemokine ligand 8a gene 1 S homeolog): implicated via orthology, IEA based on CXCL8 (Hsa)
- e2f1.S (E2F transcription factor 1 S homeolog): marker via orthology, IEA based on E2F1 (Hsa)
- cxcl8a.L (C-X-C motif chemokine ligand 8a gene 1 L homeolog): implicated via orthology, IEA based on CXCL8 (Hsa)
- mmp9.2.S (matrix metallopeptidase 9 gene 2 S homeolog): marker via orthology, IEA based on MMP9 (Hsa)
- mmp9.S (matrix metallopeptidase 9 gene 1 S homeolog): marker via orthology, IEA based on MMP9 (Hsa)

Further genes annotated to more specific terms (12):
- ace.L (angiotensin I converting enzyme L homeolog)
- cd40.L (CD40 molecule, TNF receptor superfamily member 5 L homeolog)
- cd40.S (CD40 molecule, TNF receptor superfamily member 5 S homeolog)
- cd40lg.L (CD40 ligand (TNF superfamily, member 5, hyper-IgM syndrome) L homeolog)
- cd40lg.S (CD40 ligand (TNF superfamily, member 5, hyper-IgM syndrome) S homeolog)
- nefl.L (neurofilament light chain L homeolog)
- nefl.S (neurofilament light chain S homeolog)
- rfc1.L (replication factor C subunit 1 L homeolog)
- traf3.L (TNF receptor associated factor 3 L homeolog)
- traf3.S (TNF receptor associated factor 3 S homeolog)
- tyrobp.L (transmembrane immune signaling adaptor TYROBP L homeolog)
- tyrobp.S (transmembrane immune signaling adaptor TYROBP S homeolog)
